# TG(20:1(11Z)/20:3n6/20:1(11Z))

Organism: Homo sapiens
Source: Harmonizome dataset HMDB Metabolites of Enzymes
Set type: metabolite
Association: protein-metabolite associations by manual literature curation
Measurement: association by literature curation

Genes (34):
MOGAT1 APOA1 LIPE APOE PNLIPRP1 LIPC LPL PNPLA3 LIPA PNLIPRP2 MOGAT3 MOGAT2 P4HB APOA5 PLB1 CEL LIPG PNPLA4 LIPF DGAT2 CPT1B APOB SLC27A1 APOA4 MGLL
CETP DGAT1 PNLIP CES1 CD36 APOC3 MTTP CPT2 CPT1A

Link: http://www.hmdb.ca/metabolites/HMDB50642
